2-oxoadipate dehydrogenase activity
Danio rerio, Gene Ontology annotations

Catalysis of the reaction: 2-oxoadipate + H+ + N(6)-[(R)-lipoyl]-L-lysyl-[dihydrolipoyllysine-residue succinyltransferase] = CO2 + N(6)-[(R)-S(8)-glutaryldihydrolipoyl]-L-lysyl-[dihydrolipoyllysine-residue succinyltransferase].

Identifier: GO:0160166
Parent terms: is a oxidoreductase activity, acting on the aldehyde or oxo group of donors, disulfide as acceptor
Aspect: molecular function
Evidence codes: IEA electronic annotation

Genes annotated directly (1):
- dhtkd1 (dehydrogenase E1 and transketolase domain containing 1): enables, IEA
